Organism: Homo sapiens
Source: Alliance of Genome Resources disease annotations
Evidence codes: IEA electronic annotation

Associated genes (1):
- VKORC1 (vitamin K epoxide reductase complex subunit 1): implicated via orthology, IEA based on Vkorc1 (Rno)

Further genes annotated to more specific terms (1):
- F9 (coagulation factor IX)

Disease: warfarin sensitivity
An inherited metabolic disorder that is characterized by a low tolerance for the drug warfarin.
Identifier: DOID:0080666
Synonyms: coumarin sensitivity
Parent terms: is a autosomal dominant disease; is a inherited metabolic disorder
Child terms with annotated genes: X-linked warfarin sensitivity (1)
